# Aicardi-Goutieres syndrome

Organism: Danio rerio
Source: Alliance of Genome Resources disease annotations
Evidence codes: IEA electronic annotation; TAS traceable author statement

A syndrome that is a genetically heterogeneous encephalopathy characterized in its most severe form by cerebral atrophy, leukodystrophy, intracranial calcifications, chronic cerebrospinal fluid lymphocytosis, increased CSF alpha-interferon, and negative serologic investigations for common prenatal infections.

Associated genes (8):
- rnaseh2a (ribonuclease H2, subunit A): implicated via orthology, IEA based on RNASEH2A (Hsa), RNH201 (Sce)
- lsm11 (LSM11, U7 small nuclear RNA associated): implicated via orthology, IEA based on LSM11 (Hsa)
- samhd1a (SAM domain and HD domain 1a): implicated, TAS PMID:25672750 | implicated via orthology, IEA based on SAMHD1 (Hsa)
- rnaseh2c (ribonuclease H2, subunit C): implicated via orthology, IEA based on RNASEH2C (Hsa)
- rnaseh2b (ribonuclease H2, subunit B): implicated via orthology, IEA based on RNASEH2B (Hsa)
- plex9.2 (PML-like exon 9.2): implicated via orthology, IEA based on Trex1 (Mmu)
- ifih1 (interferon induced with helicase C domain 1): implicated via orthology, IEA based on IFIH1 (Hsa)
- adar (adenosine deaminase RNA specific): implicated via orthology, IEA based on ADAR (Hsa), Adar (Mmu)

Identifier: DOID:0050629
Synonyms: AGS; Cree encephalitis; encephalopathy with basal ganglia calcification; familial infantile encephalopathy with intracranial calcification and chronic cerebrospinal fluid lymphocytosis; pseudotoxoplasmosis syndrome
Parent terms: is a autosomal genetic disease; is a basal ganglia calcification; is a syndrome; is a autoimmune disease of the nervous system; is a Nervous System Malformations
